# Hyporeflexia of upper limbs

Organism: Homo sapiens
Source: Human Phenotype Ontology gene annotations

Reduced intensity of muscle tendon reflexes in the upper limbs. Reflexes are elicited by stretching the tendon of a muscle, e.g., by tapping.

Genes with this phenotype in their diseases (14):
- ACOX1 (acyl-CoA oxidase 1): Mitchell syndrome (OMIM:618960)
- ATP6AP2 (ATPase H+ transporting accessory protein 2): X-linked intellectual disability, Hedera type (ORPHA:93952, frequent)
- GDAP1 (ganglioside induced differentiation associated protein 1): Charcot-Marie-Tooth disease type 4A (ORPHA:99948, frequent)
- HSPB1 (heat shock protein family B (small) member 1): Charcot-Marie-Tooth disease axonal type 2F (OMIM:606595, 4/7)
- INPP4A (inositol polyphosphate-4-phosphatase type I A): neurodevelopmental disorder with growth impairment, quadriparesis, and poor or absent speech (OMIM:621354, 2/23)
- JPH1 (junctophilin 1): congenital myopathy 25 (OMIM:620964, 1/4)
- MT-TE (mitochondrially encoded tRNA glutamic acid): Myopathy and diabetes mellitus (ORPHA:2596, frequent)
- NDC1 (NDC1 transmembrane nucleoporin): neurodevelopmental disorder with achalasia, polyneuropathy, and alacrima (OMIM:621328, 1/4)
- PMP22 (peripheral myelin protein 22): Charcot-Marie-Tooth disease type 1E (ORPHA:90658, frequent)
- RAB3A (RAB3A, member RAS oncogene family): Spinocerebellar ataxia 52 (OMIM:621535, 2/14)
- RUBCN (rubicon autophagy regulator): autosomal recessive spinocerebellar ataxia 15 (OMIM:615705, 3/3)
- RYR1 (ryanodine receptor 1): Moderate multiminicore disease with hand involvement (ORPHA:178145, frequent)
- SPTAN1 (spectrin alpha, non-erythrocytic 1): neuronopathy, distal hereditary motor, autosomal dominant 11 (OMIM:620528, 3/12)
- ST3GAL5 (ST3 beta-galactoside alpha-2,3-sialyltransferase 5): GM3 synthase deficiency (OMIM:609056, 8/8)

Further genes annotated to more specific terms (1):
HSPB8

Identifier: HP:0012391
Parent terms: is a Hyporeflexia; is a Abnormality of the upper limb
Child terms with annotated genes: Triceps hyporeflexia (1); Biceps hyporeflexia (1); Brachioradialis hyporeflexia (1)
